Structure: D lineage cell
Species: Caenorhabditis elegans
Database: WormBase anatomy annotations
Description: A cell that is the D blast cell or is a lineal descendant of D.
Identifier: WBbt:0008589
Parent terms: is a Cell

Genes expressed here (1):
- hlh-1 (Myoblast determination protein 1 homolog): WBPaper00032967
